microRNA set: Granulosa Cells
Species: Rattus norvegicus
Database: miEAA, miRWalk Organs mature

microRNAs (3):
- rno-miR-125a-3p
- rno-miR-125a-5p
- rno-miR-455-5p
